GO0006978 dna damage response signal transduction by p53 class mediator resulting in transcription of p21 class mediator
Homo sapiens, miEAA, miRWalk GO mature

microRNAs (60):
hsa-let-7b-5p, hsa-miR-101-3p, hsa-miR-10b-5p, hsa-miR-122-5p, hsa-miR-1226-3p, hsa-miR-124-3p, hsa-miR-1245a, hsa-miR-125a-5p, hsa-miR-125b-5p, hsa-miR-128-3p, hsa-miR-1285-3p, hsa-miR-134-5p, hsa-miR-145-5p, hsa-miR-146a-5p, hsa-miR-149-5p, hsa-miR-150-5p, hsa-miR-15a-5p, hsa-miR-16-5p, hsa-miR-181a-5p, hsa-miR-183-5p, hsa-miR-186-5p, hsa-miR-18a-3p, hsa-miR-192-5p, hsa-miR-193a-5p, hsa-miR-193b-3p,
hsa-miR-203a-3p, hsa-miR-205-5p, hsa-miR-21-5p, hsa-miR-212-3p, hsa-miR-214-3p, hsa-miR-215-5p, hsa-miR-221-3p, hsa-miR-222-3p, hsa-miR-24-3p, hsa-miR-25-3p, hsa-miR-26b-5p, hsa-miR-27a-3p, hsa-miR-296-3p, hsa-miR-302b-3p, hsa-miR-30d-5p, hsa-miR-320a-3p, hsa-miR-324-5p, hsa-miR-335-5p, hsa-miR-34a-5p, hsa-miR-373-3p, hsa-miR-380-5p, hsa-miR-423-5p, hsa-miR-454-3p, hsa-miR-484, hsa-miR-485-5p,
hsa-miR-504-5p, hsa-miR-605-5p, hsa-miR-608, hsa-miR-612, hsa-miR-615-3p, hsa-miR-650, hsa-miR-760, hsa-miR-766-3p, hsa-miR-92a-3p, hsa-miR-99b-3p
